Organism: Homo sapiens
Source: DisGeNET, curated associations
Class: Disease or Syndrome

Associated genes (33):
- GSTM1 (glutathione S-transferase mu 1): score 0.31; CTD; 1 papers
- TGM1 (transglutaminase 1): score 0.31; CTD; 1 papers
- CD28 (CD28 molecule): score 0.30; CTD; 1 papers
- CDK6 (cyclin dependent kinase 6): score 0.30; CTD; 1 papers
- CDKN1B (cyclin dependent kinase inhibitor 1B): score 0.30; CTD; 1 papers
- CREM (cAMP responsive element modulator): score 0.30; CTD; 1 papers
- CX3CR1 (C-X3-C motif chemokine receptor 1): score 0.30; CTD; 1 papers
- GADD45A (growth arrest and DNA damage inducible alpha): score 0.30; CTD; 1 papers
- EGFR (epidermal growth factor receptor): score 0.30; CTD; 1 papers
- GSTM3 (glutathione S-transferase mu 3): score 0.30; CTD; 1 papers
- HBA1 (hemoglobin subunit alpha 1): score 0.30; CTD; 1 papers
- HBA2 (hemoglobin subunit alpha 2): score 0.30; CTD; 1 papers
- HBB (hemoglobin subunit beta): score 0.30; CTD; 1 papers
- HBD (hemoglobin subunit delta): score 0.30; CTD; 1 papers
- HBG1 (hemoglobin subunit gamma 1): score 0.30; CTD; 1 papers
- ITGB2 (integrin subunit beta 2): score 0.30; CTD; 1 papers
- KRT17 (keratin 17): score 0.30; CTD; 1 papers
- OSM (oncostatin M): score 0.30; CTD; 1 papers
- SERPINB9 (serpin family B member 9): score 0.30; CTD; 1 papers
- PTGER4 (prostaglandin E receptor 4): score 0.30; CTD; 1 papers
- RPA1 (replication protein A1): score 0.30; CTD; 1 papers
- RSU1 (Ras suppressor protein 1): score 0.30; CTD; 1 papers
- BTG2 (BTG anti-proliferation factor 2): score 0.30; CTD; 1 papers
- RAB11A (RAB11A, member RAS oncogene family): score 0.30; CTD; 1 papers
- TOB1 (transducer of ERBB2, 1): score 0.30; CTD; 1 papers
- NT5C3A (5'-nucleotidase, cytosolic IIIA): score 0.30; CTD; 1 papers
- CYCS (cytochrome c, somatic): score 0.30; CTD; 1 papers
- INTS13 (integrator complex subunit 13): score 0.30; CTD; 1 papers
- AHNAK (AHNAK nucleoprotein): score 0.30; CTD; 1 papers
- ANKRD55 (ankyrin repeat domain 55): score 0.30; CTD; 1 papers
- EPPK1 (epiplakin 1): score 0.30; CTD; 1 papers
- FRMD3 (FERM domain containing 3): score 0.30; CTD; 1 papers
- ZNF683 (zinc finger protein 683): score 0.30; CTD; 1 papers

Disease: Chloracne
UMLS: C0263454
